# Pirenzepine dihydrochloride

Organism: Homo sapiens
Source: DSigDB
Evidence: ChEMBL activity

Targets (1):
- EHMT2 (euchromatic histone lysine methyltransferase 2): Potency 56234.1 nM
